Organism: Mus musculus (genes given as human orthologs)
Source: Harmonizome dataset Allen Brain Atlas Adult Mouse Brain Tissue Gene Expression Profiles
Set type: tissue
Association: gene-tissue associations by differential expression of gene across tissues
Measurement: gene expression by in situ hybridization

High expression (1391):
PES1, CD6, AMELY, SNAI2, SRGAP2, PELP1, POLR3GL, MYBPC3, FGF14, SPHK2, RUNDC3B, RNF43, RPS6KA1, RPGRIP1, NFIA, NUMB, PATL1, PAGR1, STAP2, FCGR1A, GALR3, ASPH, PLA2G2E, ARHGAP33, FERRY3,
FABP2, GPR137C, PLA2G2F, WSCD2, NFATC4, GDNF, INSM1, ANXA6, KY, GFM2, UNK, MYOG, CXXC5, ELAVL3, MNAT1, ST8SIA2, INPP5B, CD300A, BANF1, A4GNT, ISX, ZNF710, TMEM177, ZMIZ1, THOC2,
TMEM91, PRX, SMARCD1, SYBU, ATN1, ECE1, SMARCD2, NBR1, LURAP1, NHERF1, PLCH2, RAB21, FKBP5, ANKRD53, TMEM174, POU5F1, PCGF2, MTUS1, LNX2, MYOD1, SEC14L2, SLC7A8, RGL3, RASAL3, GIT2,
FOXP3, AVEN, NFIC, VMAC, MMP25, ZIC2, SPATA31G1, NCKAP5, PIM1, TATDN2, MORC2, BHLHA9, RAI2, TCOF1, CLEC16A, CD37, H1-0, SH2D1B, ELOVL4, SKI, CRTAM, FUNDC2, TEX13A, ZBTB46, PHACTR3,
TMEM132A, FRS2, CRTC2, PYCR1, SYT12, ZNF687, TIGD5, PCDHGA8, SLC9A5, PPP6R2, AHR, SIK2, ARFGAP1, TMEM266, TPST2, UBL7, SLC25A16, CCNI, KCNK10, ODF2, PTPRB, GPRC5C, MESP2, RBM20, SNAI1,
GFY, DVL2, MID1IP1, JMJD1C, PPP1R10, PWWP2A, HECTD4, AKT2, PSORS1C2, ASRGL1, CRTC1, ZNF219, SPTB, CA4, PCED1A, PROKR1, AMER3, ARHGAP26, MAN2A2, ADAM11, PRR29, CDH15, DGKK, CCNT2, ACKR1,
TMC8, CDK5R2, RETREG3, DNAJC12, EXPH5, FGF7, WDR82, ITFG2, KAT6A, PTPN21, LALBA, TMC5, XKR7, WNK2, TMEM154, PRDM16, PARP6, PLEKHG6, FOXH1, MEGF10, MPP7, OR51B6, WNT3, COA5, ZNF717,
LRRC32, STK17B, PLA2G5, IL2RB, SUZ12, SLC16A11, NOBOX, PDX1, PMM2, CNOT3, CDC42EP4, GAL3ST3, GID8, SMG1, XYLB, TBX10, SHPRH, TNC, GALNT13, MARCHF4, PCDHGC3, SIKE1, ALG3, COMMD7, HEPACAM,
PTPRR, CCND1, CBLB, PPP1R18, TAS2R14, SIX2, ZBTB44, NKAIN1, STMN2, RAPGEF4, PLXDC1, PCDHGB4, KCNC1, WDR36, RAB43, CBLN3, ZNF12, CDC42EP1, NFE2, CARD6, TIPE2, TREH, FGD3, PEX10, PIEZO1,
MTCH2, RGMA, ETV4, ACSBG1, PLAG1, HELZ, MAX, SLC35C1, SMC6, SAMD8, PNPLA3, INPP5E, VPS37D, ST3GAL2, DOT1L, TAF1C, SUSD6, COL18A1, NEUROD2, SEBOX, KATNB1, CELF4, SETD2, ARL11, TFAP2B,
CIRSR, ZNF583, KHNYN, ANKRD52, ALS2, CPSF7, GSAP, KLF3, CEP72, HIF3A, PEPD, RPP25L, TOR3A, UBN2, DIDO1, SSH2, CDH18, OTOG, SMOX, LRRTM3, ETV1, FOXA2, CHD7, MYADM, PCDHGA5,
GNG13, CHD8, C6orf136, LHPP, DCTN1, TMEM145, GPC6, ERC1, PBX2, DRC5, DNM3, ITCH, TRIM3, SRI, APEX2, ATXN7L1, DGKD, SNRK, ZNF282, POU2AF2, TEP1, AIG1, PLEKHO2, PSPC1, IGLON5,
POLR1B, ZNF322, ENDOV, METAP2, ROBO3, TSPAN9, SLC6A17, DMRTC2, RPRD2, MTSS1, HERPUD2, GOPC, SNED1, EEF1AKMT1, GRID2, GPR33, TCF20, ZNF641, FSD2, PCP2, TIMP4, FOXD3, LGI4, TMEM89, PLEKHD1,
TFF1, CNKSR3, RALY, CEP76, GDPD1, PPM1B, DUSP5, LIN7A, PLPP6, AMBRA1, CABLES1, CDK16, POU2F1, MS4A1, THEM4, PTPRM, SDF2L1, NDUFB7, HDAC8, POGK, PTPN22, ADCK2, DPF3, MED12, BRD2,
ADAMTS12, NAV2, TBL1X, HOXB9, FOSL1, MLLT6, GPR63, BOC, FMOD, PIK3R3, SLC1A6, SYNDIG1, HOXD1, GAREM2, KIT, NUMA1, SLC9A3, PTPRZ1, INPP4A, ARAP1, CAMKK2, MIA3, TEX261, ISY1-RAB43, RSPH6A,
LHX1, FSHR, VPS13B, MYADML2, HOPX, IL16, SHANK3, TJP2, ARFRP1, PSEN2, ARK2N, RRP1B, TRIOBP, FOXN4, SLC41A3, KCTD12, SLC66A2, OPN3, PCDHGB6, KCNT1, MPZL1, P2RY6, KLF4, PLCB3, FAM117A,
LOC100507656, BDKRB1, VSIG4, IGF2BP2, PPP1R15B, CHERP, EFHB, PRAG1, HIPK2, KITLG, EMC10, TTLL5, YKT6, ATP2A3, PALM, PDE5A, CNR1, CNOT4, DUSP9, MST1R, RDH11, TMEM41A, GOLGA7B, TGIF2, FAR2,
PAXBP1, HEG1, FAM107B, TMEM59L, NEUROD1, SPATC1, PPDPF, KIF13B, STRN3, ZNF846, FXN, ARHGAP31, E2F7, ZDHHC14, PCSK6, SPRY3, GATAD2A, CELSR1, STK32B, PIGS, KIRREL3, MPIG6B, SLC12A3, GABPB2, MUC6,
VPS36, TMEM230, RIMS2, SNRNP200, ABL1, FZD7, GSKIP, GRIN2C, GABRA6, PPM1D, DNAL4, PHF3, WASF3, NT5M, MYL1, PRPF38B, CYTH3, STX1B, SYNE1, MROH9, ITPRIPL2, THAP12, TRIL, VGLL3, KLHL3,
ARHGAP5, FNDC10, TBC1D22B, HBEGF, VPS9D1, GOLGA1, GALE, SFTPA1, CYBB, SRRT, GDF10, TNFRSF13B, TUSC2, EXOC3L2, BRD10, TOLLIP, GSTM5, SOS1, SOX14, HEATR5B, SLC35D4, ALOX5AP, ROR2, EMC7, SLC4A4,
PCBP4, ZFP82, CALHM2, WASF2, CKAP4, LCAT, GLDC, CHN2, RHOD, GATA4, METRN, POLE4, APPL2, AIFM3, CFL1, POLR3K, GRM4, KIF13A, PCDHGA7, ZNF608, PSD2, BRMS1, CREB3L4, INSM2, HOMER3,
TBX4, HOXC5, MMP24, IMPDH1, SEPTIN2, STRC, PRKG1, EBF1, BCAR1, MPEG1, PGGT1B, WIZ, CYP2C8, SELENON, PHACTR4, RNF19B, SLC20A2, SLC25A19, PDP2, UNC119B, PLA2G4D, NLRP10, SERPINB9, FOXP4, PCDHAC2,
CDK5RAP2, ZFP36L1, UCMA, RUNX1T1, NEK2, AADACL4, LGR4, DVL3, HK2, TKFC, BRPF1, PITPNM1, CDH22, WIPI1, THRAP3, KCNA10, BTG1, LMNB2, FAM107A, PTCHD4, POP4, TMEM37, KCNJ9, ASIC1, SIL1,
MTG2, RAD9A, LIMD2, ANKRD40, SESTD1, HEY2, SPHKAP, MLPH, TRPC3, CASQ2, CCPG1, SYVN1, PEX13, CD200R1L, PI16, RXYLT1, SFXN5, DMRTB1, SCNM1, HPCAL1, LXN, RHBDL3, GJA5, UBASH3B, VASN,
NOL10, RTEL1, RCOR2, NTN1, PSCA, PHF8, B3GALNT2, NUP107, ZNF473, PAPPA2, GIPC2, EDNRB, DIPK2A, DAO, TMEM243, NAT8B, CBLN1, PSIP1, RPRD1B, DUSP10, DAP, OR1N2, FAM167A, TP53I11, ABLIM1,
SOWAHB, RELN, RBFA, ATF5, TMEM100, CYP4F12, PTGIR, EHD2, ETS1, HPS4, CCNK, CDCA5, DAB1, SAXO5, SYNE2, PCDHGA1, KCNIP1, IWS1, TREML1, TTLL4, SAP130, KANK2, RASA3, TLX3, ROBO4,
SDR9C7, B3GNT5, SH2D4B, HTRA1, RNF182, C12orf42, TNFSF12, ZP1, TMEM109, H4C16, CCL3L3, RGS3, CDIN1, ADAMTS4, C15orf61, POU4F2, RFX4, AFF1, SON, CIZ1, TSPAN11, CERK, LAMTOR1, PKP3, CASR,
CEP126, CNTFR, SPATA3, GLI1, NABP2, UPK2, ADGRF2P, PHC2, PHF10, SMARCC2, PIWIL4, ICMT, SEC61A1, TM6SF1, PRM3, CORO2B, PTPN9, TTLL3, SH3GL1, RBMX, ATL2, PPP2R5B, GPAM, CDC42BPA, KCTD2,
TMEM120A, CA5B, STAC, GLIPR1L2, SLC22A4, NMNAT1, PODNL1, IRF5, TTPA, SLC36A3, MPP3, ZCCHC8, GRIK2, ANAPC11, PAX6, PAN2, TMEM225, CCDC171, CNIH4, CEP295NL, DGKZ, SMC3, HHEX, TMEM234, CALB2,
APH1B, PRRG1, RAB5B, PHLDB1, PTAR1, NREP, CALHM6, CABP5, KLHL30, PAQR6, THAP11, ZC3H4, HIPK1, SLC1A3, LRIG1, USP24, E2F3, PREX2, MTCL1, TAFA3, EPB41L1, ZRANB1, FOXK2, YPEL2, NRTN,
PCGF1, MDK, CADM3, CCR8, KRTAP13-2, VPS33A, ABRAXAS1, SLC25A18, LPAR2, IQGAP3, RO60, MICALL1, USP36, MCC, NWD1, PRSS57, ZHX2, CCDC137, CATSPER1, KLF5, KRT84, NEURL1, SLC6A1, ACOT2, MAMDC2,
WWC2, CXCL14, PPP1R17, ERRFI1, KCNIP4, TTC28, MUTYH, VWA5B1, NPAS3, FNBP1, HES3, CREG1, CLCN1, TIE1, RMDN3, CUL3, SVIL, PROK2, CCL13, ZNF598, ST8SIA6, AP1AR, CNBP, ZIC1, IFFO1,
CCDC92, SNRNP40, SH3GL2, ZNF316, CILK1, PTPN2, DENND4C, ZFPM2, BCL6, CIB4, CBLL1, ZNF445, CHST4, RIMS1, HOXA3, SCNN1B, SUN1, ARAP3, OLR1, ZNF202, MRPS25, UPK1A, EN2, P2RY13, PLA2G4E,
STXBP5L, XAB2, PAX2, MYBPC1, CCDC33, PRUNE2, HTR1B, NR1I2, TMEM47, TBCCD1, MNT, ZC3H12B, ZNF865, HK3, XRCC1, ARHGEF37, LEMD2, CDKN1B, KCNK4, HNRNPM, SERINC2, KCNK13, RGS8, PFKFB4, KDM5C,
SCYL2, ATXN7, GPR142, MYO10, KRT27, MLEC, XCR1, INSIG2, IFTAP, ZNF488, RUBCN, GPR37L1, MS4A13, A2M, LRCH1, LDB1, PCCB, PDCL, ECM2, C19orf67, PUM2, HYLS1, LSMEM1, EVA1C, KNDC1,
PLA2G7, PRKX, CD28, STOM, ZDHHC6, ASTN2, PIGK, NFE2L3, NUP188, SHPK, TNS3, ARHGEF26, RAB4A, PDHX, SDC3, GTF2H2, FANCG, GAPT, KCNN3, CHRND, LAPTM4B, WRAP53, HTR5A, LIMD1, NUMBL,
FOXO3, SAXO2, CTDSP1, TSPAN15, DHRS3, AGFG2, SLCO4A1, BIRC2, SPATA21, ATP6V0D2, SELENOS, MORC4, C1orf21, DDX46, AGBL5, MFSD11, RICTOR, LGR6, ECHDC1, HSD11B1, SLC35D1, PLXNB2, JARID2, PDE9A, ANKDD1B,
COX6B2, IRF2BP1, LFNG, NOTCH1, PREX1, TRAPPC6A, GM2A, LRP8, ZWILCH, RNH1, JUP, XKR5, FIZ1, DPP6, ZNF317, PXN, STK36, TSLIG3A, BTBD3, HOXD12, CA7, IL25, INTS11, PCDHGB7, IFNGR2,
CRKL, VIM, CNTN6, USP28, DEGS1, FGF1, TRIM29, HS3ST1, ARAP2, DEF8, KHSRP, ITGB1BP1, NXPH3, ORAI3, SLCO5A1, ZBTB22, GOLPH3, SLC7A10, KCNA6, COA4, TBX3, CRHR1, LRRC18, LRRFIP1, ABCG1,
CNPPD1, ANKRD42, MSN, FAM78B, G6PD, RIMS3, ZC3H18, TXLNB, ZHX3, ANKLE2, SAMD14, ATP2B3, MYORG, LHX5, RORA, PRDM14, GCM1, OR51E1, LY6G6C, SH2B1, TNFRSF1A, INPP1, ARHGEF19, POMC, ROMO1,
HIC1, SLC6A6, TMT1B, GPR180, SACK1A, PCDHGA9, RAB10, DPY19L3, HEYL, MRPL55, MALT1, COL5A1, PHTF2, OXGR1, RAPGEFL1, RNF181, ZNF521, VAMP7, NUP62, MRTFB, LINGO3, ITGA6, TXNL4B, COL27A1, BUD13,
COX11, GNA13, PIP5K1C, ZCCHC4, RLIG1, BLK, NYAP2, HOXC13, ARHGAP20, PPP6R1, TRIR, EPHA2, SHISA6, TMEM151B, EPN3, STRIP2, HMX2, ICOS, TMEM108, ATP1B2, SPSB1, RAMP2, LRCH4, CADPS2, RCAN3,
ST6GALNAC4, GATA5, JAGN1, ATP4B, FURIN, SMC1B, RMND5A, ARRB1, SH3BP1, TLE3, PTGIS, GTF2H4, CITED2, DUS3L, ASGR1, HOXD3, FAAP100, GNAQ, CWF19L2, ZNF775, TXNDC15, TMEM86A, ARHGDIB, MRPL17, BNIP5,
PCDHGA4, GTF3C4, QRFP, DOCK9, SLC31A1, TLNRD1, DIPK1B, DHTKD1, TESC, NCK1, SVEP1, SEPTIN3, CCDC28B, RBM8A, ABHD3, STAG1, RBM39, FKRP, DELE1, C8orf76, DZIP3, GDF2, TCF4, GMIP, APAF1,
SRL, NTM, PRSS33, ADAMTSL1, TOM1L1, PLTP, TEAD1, XKR8, RTTN, FZD1, SSU72, DNASE2B, LUZP2, IGFALS, ITGA3, TRAF3IP3, ESAM, THOC7, PTPRC, SSC5D, KDM7A, UBTF, OTUD7B, CCDC63, WHRN,
MAPKAPK2, CAPN15, SYTL3, RASGRP4, GRIA4, DTX1, FITM1, CD248, NFIX, ADPRHL1, C9orf78, RAB3D, HTRA3, ZNF346, PAG1, CTBP2, IL13, MRC2, RPS6KB2, TOMM40L, GIPR, CYTL1, YIF1B, DHX33, TSPAN31,
HACD1, PON3, P2RX4, PCDHGB2, PITPNM3, STK35, CERCAM, CLDN5, PSD3, GLDN, UBR7, C8A, SGCG, TAX1BP3, TEX2, SUMO2, ALPK2, USP49, CTHRC1, EFR3A, MRPL9, PIK3R6, COTL1, TBKBP1, GPR132,
RFTN2, C20orf173, GPD1, ASB2, LCP1, RAB20, PHF5A, MRGPRF, GNAO1, ARMH4, BFAR, JPH4, LMX1A, CGRRF1, LRRC20, RAB5IF, NAA30, HERC3, FUT1, TMEM150B, SCNN1A, RARG, VAMP3, TBC1D7, YIPF3,
PLCB4, CXCR3, DCTN5, CPM, SAPCD2, TRMO, CXCR1, SLC13A4, SCN2B, CHML, ATP13A4, SYNPO, RAD21, DBI, SFXN4, HCFC1R1, UNC13D, IER3IP1, CNPY1, HIPK3, AUTS2, INCENP, STK10, SCRN1, HSF1,
CSDC2, PXK, DEPDC5, INPP5A, MPV17L2, HCN4, STYK1, ROCK1, TST, SUCNR1, SOWAHD, ZFAND5, PASK, IER3, CLN6, SPATA46, ZBTB42, DIRAS2, MLLT1, REC8, KCTD18, TAF7L, MFAP3L, LPAR4, GUCA1B,
EEPD1, DNAJC3, GARIN5B, BMAL1, SLC30A2, CXCR5, THSD7A, SHISA2, GDF11, DTNA, USPL1, KRT40, APOL2, CLDND1, HBP1, PAX3, EXOC6B, PAPSS2, RPH3A, SERTAD2, SNAPC4, RYR1, ATF7IP, KRT35, DKK4,
TRIB1, GRM1, KMT2C, LATS2, CDT1, UEVLD, ANK3, MAP7D1, PCDHGA2, ANTXRL, L3MBTL3, HIF1A, TRIM25, SOX30, SP110, SLC25A46, AAAS, B9D2, KRT4, PAX1, CCDC9, ALKBH4, TRIO, CIC, PRKAG3,
COX4I2, SFRP5, SNX24, FOXK1, ADORA2B, UBE2L3, NPR1, RNASEH1, ZNF777, SPOP, LGR5, OSBPL2, AQP4, THEMIS, MAPKAPK3, FAM234A, SMAGP, MEX3A, HNRNPLL, TAS2R40, LRRC52, PPP1R16B, LRRC39, NRG2, JSRP1,
MEF2D, DNMT1, MSI1, SP7, ANO9, TPCN1, CACFD1, ELOVL2, ZDHHC18, NOTUM, UNC5C, ZFAND4, ACTL9, KDM6A, LPCAT3, PHACTR2, JRKL, RPS6KA5, CAMK2B, DCAF4, ACAT1, UBXN2B, NAAA, HEY1, PPFIA1,
DHRS7B, KRT39, RNF185, MYPOP, ARHGAP21, DNALI1, RASSF3, DCK, MON1B, PPARD, RS1, CCDC169, MYCT1, CD2, FGF6, ZNF292, MERTK, CHST14, OAS2, SHH, LDLRAD3, SLC22A25, MEAF6, KIF16B, TMEM135,
SOBP, LIN28A, PPP1R14B, TKT, MRPL49, MRPL53, ABCA8, C21orf91, PPP2R2C, TUBGCP4, DBP, NAGA, SLC12A4, NOL11, IPO5, FAHD1

Low expression (233):
OR7C1, FSTL5, NEIL2, MEOX2, MTAP, SLF1, DCLRE1C, NCAPG2, DEDD, SNAPC2, KCNJ2, COX15, SLC5A12, DNAJB9, ZBTB1, ZNF394, CHIC2, HMX1, CWH43, TSHR, PTPN11, AMHR2, MAK, OR13C8, HAUS6,
SLC35F2, ZSCAN21, OPRM1, SIPA1L2, KCNG2, PYGL, PTP4A2, ADSS2, ATG5, IGSF23, UBE2N, PTGS1, MYOT, NME5, FZD6, ZNF511, AGR2, FDPS, IRX3, DUSP19, GALNTL6, APC, ADCK1, SLC22A24, CFAP20DC,
PPIA, TP53, STXBP6, ARF5, GK2, ZNF407, SFT2D1, KEAP1, MKRN2OS, BLVRA, REG4, ZSWIM6, TNF, OR4K5, MVK, TSEN34, LTA4H, TMEM179, WDR35, TBC1D14, NTPCR, GC, PTPRN, ERH, MYCBP2,
NR2E1, SNCA, GPR82, TRO, AMOTL1, IDS, ANO4, ESR1, EIF3D, CHRNA2, NKAPD1, ATP5MF, MYL4, PCDH11X, SLC22A17, THAP4, GPR55, DMTN, AP2M1, CACNB3, ROBO1, TDRD7, ACRBP, TCEAL6, MB,
CACNA1B, TOX3, CNIH3, JAM3, FSCN1, PSMA7, RALYL, NRSN1, BMPR2, FCRL5, HOXA2, COX19, OPRL1, ICA1L, GALNS, SHOC2, SMURF1, RPS16, IPO4, RGS4, DPYSL5, ASB7, TTC27, HK1, ANAPC2,
TRERF1, ZDBF2, FAM171B, RNASE9, CAPN7, TUBB2A, IFT74, SEC31A, ARHGAP27, SIGIRR, GAN, SNAPC1, NRP1, SNTG1, BTRC, UCHL1, CCDC184, ALDH3A1, RPL27A, ZNF354B, TP53BP1, BNIP3L, LENG9, RMDN1, SEC61A2,
TLR2, ZNF226, BPIFB6, FCF1, LRP3, MEIG1, MARCKSL1, CNTN5, CARMIL3, RPS23, ENAH, DDHD1, DYNLT2B, MAPK8IP3, GMPR, CPNE4, ANKRD28, WDR47, METTL27, DYNLL1, RGS17, CDC25B, LRRC7, NSUN3, BUB1B,
VN1R4, BCL3, TNFAIP6, CEBPA, RAC3, ALK, MAN2B1, HMGB4, DRC3, TMTC4, IL1RN, XPR1, CHRNA7, CDK9, FTO, GSTM3, ABCD1, ZDHHC22, MTNAP1, FZD10, GYS2, SRD5A1, RPL7A, PLD3, NR2C1,
THBS3, SLC17A8, PAM, IGBP1, WDR6, MSL3, CLCF1, CHSY3, TCEAL9, CD200, LSS, RPL8, RPS6KA2, ATXN10, NOD1, CHP1, RESP18, PDGFC, NOL6, CACNA2D1, HDAC3, EVL, PKN1, PRMT1, INSYN2A,
SNAPC5, YLPM1, EIPR1, SOX11, GTPBP4, GABRA2, APLP1, FAM3C

Gene list: molecular layer of CbHCx
